# WAY-347782

Organism: Homo sapiens
Source: Probes & Drugs

Targets (4):
- SKA: biochemical pActivity 4.8
- RORC (RAR related orphan receptor C): biochemical pActivity 4.75
- AMPC: biochemical pActivity 4.1
- TDP1 (tyrosyl-DNA phosphodiesterase 1): biochemical pActivity 4.6
